Organism: Rattus norvegicus
Source: DrugCentral

Targets (6):
- Adra2c (adrenoceptor alpha 2C): pIC50 5.89; gpcr
- Adra1a (adrenoceptor alpha 1A): pIC50 6.69; gpcr
- Adra2a (adrenoceptor alpha 2A): pIC50 5.89; gpcr
- Adra1b (adrenoceptor alpha 1B): pIC50 6.69; gpcr
- Adra2b (adrenoceptor alpha 2B): pIC50 5.89; gpcr
- Adra1d (adrenoceptor alpha 1D): pIC50 6.69; gpcr

Compound: azapetine
